# PMC7719282-mmc15.xlsx-CRA002390 up-Geneid

Organism: Homo sapiens
Source: Enrichr library Rummagene signatures
Set type: gene sets mined from supplementary tables of open-access papers
Resource: https://rummagene.com/

Labelled up (897):
ABCD1, ACCS, ACER3, ACO2, ACOX2, ACTB, ACVR1B, ACVRL1, ADAM15, ADAM9, ADAMDEC1, ADAMTS2, ADAP2, ADPRH, AFMID, AGFG1, AGPAT2, AGRN, AGTRAP, AIMP2, AK4, AK4P3, AKIP1, ALCAM, ALDH1L2,
ALDH2, ALDH3B1, ALDH4A1, ALDH9A1, ALG14, ALOX15B, AMPH, ANG, ANKLE1, ANLN, ANO10, ANO5, ANXA2, ANXA2P2, ANXA4, ANXA5, AP2S1, APCDD1, APP, AREG, ARHGAP24, ARHGAP29, ARHGAP31, ARHGEF11, ARL4A,
ARPC1B, ARPIN, ARSB, ASGR2, ASPH, ASPM, ATP23, ATP5MF, ATP6V0A1, ATP6V0D1, ATP6V1B2, ATP6V1F, AURKA, AURKB, BACE1, BATF2, BCAT1, BCKDHA, BCKDK, BHLHA15, BIRC5, BLVRA, BMAL2, BMF, BRCA2,
BTK, BUB1, BUB1B, BZW2, C1QA, C1QB, C1QC, C2, C3AR1, C5, CA2, CALCRL, CAPG, CAPN3, CAPNS1, CARD6, CAT, CATSPER1, CAV1, CBR1, CBX2, CCDC200, CCDC88A, CCNA2, CCNB1,
CCNB2, CCR1, CCR2, CD163, CD180, CD1D, CD300C, CD302, CD33, CD36, CD38, CD86, CDC20, CDC25A, CDC42BPA, CDC42BPB, CDC45, CDC6, CDCA2, CDCA3, CDCA5, CDCA8, CDK1, CDK5, CDKN2A,
CDKN2B, CDKN3, CDT1, CECR2, CENPA, CENPF, CENPU, CENPW, CEP55, CERS6, CES1, CES1P1, CFP, CH25H, CHKA, CHRFAM7A, CHRNA7, CHST13, CIT, CKAP2L, CKS2, CLCN4, CLDN7, CLEC12A, CLEC12B,
CLEC1B, CLEC4D, CLHC1, CLIC1, CLIC4, CLPB, CLSPN, CLTA, CMPK2, CMTM4, CNIH4, CNTLN, COL6A3, COL8A2, COLGALT1, COMMD9, COPA, COPB2, COPS3, COQ5, CORO1C, CORO2B, COX5A, COX8A, CPE,
CPED1, CPM, CPNE2, CPNE8, CREG1, CRLS1, CSGALNACT2, CSNK2A1, CSNK2A3, CSTB, CTIF, CTNNA1, CTNND1, CTSA, CTSB, CTSD, CTSH, CTSL, CTSV, CTSZ, CTTNBP2NL, CXCL10, CYBB, CYBRD1, CYP19A1,
CYP1B1, DAAM2, DDIT4, DENND1A, DEPDC1, DEPDC1B, DEPP1, DERA, DHCR24, DIAPH2, DLC1, DLGAP5, DNAH8, DNAJC13, DNAJC15, DNASE1L1, DOCK1, DPYD, DRAM1, DSE, DTL, DUSP3, DYNLL1, E2F1, E2F2,
E2F7, E2F8, EAF1, EAF2, EBI3, ECE2, ECHDC3, EGFL7, EHD4, EIF4EBP1, EIF4G1, EIF6, ELL2, ELOVL3, EMILIN2, ENO1, EPHB2, EPS8, EPSTI1, EREG, ERI2, ERLIN1, ERMAP, ESCO2, ESPL1,
ETS2, EXO1, EXOSC4, EXT1, EZH2, F5, FABP5, FABP5P3, FADS1, FAH, FAM151B, FAM20A, FAM20C, FAM3B, FAM89A, FAT2, FBN2, FBXO43, FCN1, FCN2, FCRL3, FCRL5, FES, FEZ2, FGD2,
FGD4, FGD6, FH, FIG4, FKBP1B, FKBP5, FKBP9, FLT1, FLT3, FLVCR2, FN1, FOXM1, FRMD4B, FRRS1, FSTL3, FTL, FUCA2, FZD2, FZD5, G6PD, GAA, GABARAP, GABRR2, GADD45G, GALK1,
GALNT2, GAPDH, GAS2L3, GAS6, GASK1B, GBGT1, GCAT, GCNT1, GEMIN7, GFRA2, GGH, GINS2, GINS3, GLB1, GLDC, GLDN, GLMP, GLRX, GM2A, GNG5, GNG5B, GNPDA1, GNS, GPER1, GPNMB,
GPR34, GPR84, GPRC5C, GPRC5D, GPT2, GPX1, GRB10, GRIK1, GRINA, GRN, GSR, GSTO1, GSTZ1, GTSE1, GUCY2D, GYG1, H1-0, H1-10, H2AJ, HADHB, HASPIN, HAVCR2, HCCS, HDAC9, HDLBP,
HEBP1, HESX1, HEXB, HGF, HIGD2A, HIGD2B, HJURP, HK1, HK2, HK3, HLA-DQA1, HLA-DQA2, HLA-DQB1, HLA-DQB2, HLX, HMGB3, HMMR, HMOX1, HOXA9, HP, HPR, HSD17B4, HTR1F, HTRA1, HVCN1,
ICA1, ICAM5, IDH1, IFI35, IFI44, IFNGR1, IFNGR2, IFTAP, IGF1, IGF2BP3, IGFBP2, IGLL1, IGLL5, IL10, IL17RA, IL18, IL1R2, ILK, INKA1, INSR, IQGAP3, IQSEC3, IRAK3, IRF5, IRF8,
ITFG1, ITGA1, ITGA7, ITGAM, ITGB2, ITSN1, JADE3, JAG1, JAK2, JCHAIN, JDP2, JPH4, JUP, KCNE1, KCNE3, KCNK13, KCNK5, KCNMA1, KCNN3, KCNQ1, KCTD12, KCTD3, KIAA0930, KIAA1958, KIF11,
KIF14, KIF15, KIF18B, KIF20A, KIF23, KIF2C, KIF4A, KIF4B, KIFC1, KL, KLHL30, KLHL8, KNL1, KNSTRN, LACC1, LAMC1, LAP3, LDHA, LDLR, LDLRAD3, LGALS1, LGALS3, LHFPL2, LHFPL6, LILRA1,
LILRA2, LILRA3, LILRA4, LILRA6, LILRB1, LILRB2, LILRB5, LIPA, LMNB1, LMO2, LONRF3, LPL, LRP3, LTA4H, LTBR, MACC1, MACIR, MACROH2A1, MAFB, MAFG, MAN2A2, MAN2B1, MAOA, MAOB, MAP2K1,
MAP2K6, MAP3K6, MAPK6, MARCHF1, MARCO, MARVELD1, MATCAP1, MCEMP1, MCM10, MCM2, MCM4, ME1, MED20, MED8, MEF2A, MELK, MERTK, MET, METTL9, MFGE8, MFSD1, MGAT1, MGME1, MGST1, MGST2,
MICU1, MILR1, MITF, MKI67, MMP14, MMP17, MMP19, MND1, MPDU1, MPND, MPV17L2, MRPL12, MRPL15, MRPL23, MRPL37, MRPL51, MS4A4A, MS4A4E, MS4A6A, MS4A6E, MSR1, MT1X, MT2A, MTARC1, MTCH2,
MTHFD2, MX1, MX2, MYBL2, MYD88, MYO10, MYO1E, MYO7A, MYOF, MZB1, NAGA, NCAPG, NCAPH, NCEH1, NDUFA8, NDUFAF1, NDUFB5, NDUFS4, NECTIN2, NEK2, NEK3, NET1, NETO1, NETO2, NFIA,
NHSL3, NIBAN2, NKIRAS2, NLN, NLRC4, NLRP3, NME1, NMNAT2, NOL3, NOS1AP, NPC2, NREP, NRG1, NRIP1, NT5DC2, NTSR1, NUBP1, NUDT16, NUF2, NUSAP1, OAS1, OAS2, OAS3, OCRL, ODAD3,
OLAH, OLFML2A, OPLAH, OPN3, ORAI3, ORC1, ORMDL2, OTOF, OTULINL, P2RX4, P2RX7, P2RY1, PADI2, PAPSS1, PAQR4, PAX8, PBK, PCK2, PCLAF, PCSK9, PCTP, PDGFC, PDIA5, PDK4, PDSS1,
PER1, PGD, PGM2, PHAF1, PHETA2, PICK1, PIP5K1B, PKM, PKMYT1, PKP4, PLA2G15, PLA2G4A, PLA2G7, PLBD1, PLBD2, PLD3, PLEKHN1, PLIN2, PLIN3, PLK1, PLOD1, PLP2, PLPP3, PLSCR1, PNKD,
PNP, PNPO, POGLUT2, POLQ, POMP, POU2F3, PPARG, PPARGC1B, PPP1R26, PPT1, PRC1, PRDX1, PRDX3, PRELID1, PRR11, PRR16, PRRG1, PRRT4, PSEN2, PSMA6, PSMB2, PSMB7, PSPH, PSTPIP2, PTGFR,
PTGFRN, PTGR1, PTPMT1, PTPRO, PUDP, PYCARD, PYCR1, RAB13, RAB20, RAB34, RAB39A, RAB44, RAD51AP1, RAPH1, RASGEF1B, RBBP8, RBMS2, RBP7, RBX1, RENBP, RGS16, RHCE, RHD, RHEB, RLN3,
RNASE1, RNASE2, RNASE3, RNASE6, RNF135, RNF182, ROGDI, RPH3A, RPL17, RPS6KC1, RRM2, RUFY4, RUMY1, RUMY2, RUMY3, RUMY4, RUSC2, RXFP2, RXRA, S100A10, S100A6, S100A8, S100A9, SAMSN1, SAP30,
SAPCD2, SASH1, SCARB2, SCD, SCIMP, SCPEP1, SDC1, SDC4, SDHC, SDHD, SEC23B, SEC24D, SEMA3G, SEMA6B, SEPTIN10, SERPINB1, SERPINB10, SERPINB8, SERPING1, SGIP1, SGMS1, SH2D4A, SH3BP4, SH3PXD2B, SH3RF1,
SH3TC1, SHCBP1, SHMT1, SHROOM1, SHTN1, SIAH2, SIGLEC1, SIGLEC10, SIGLEC11, SIGLEC16, SIGLEC24P, SIGLEC6, SIGLECL1, SIL1, SIRPD, SKA1, SKA3, SLC16A14, SLC16A8, SLC1A3, SLC1A5, SLC22A16, SLC2A5, SLC2A9, SLC38A7,
SLC39A11, SLC43A3, SLCO4A1, SLFN11, SLFN12, SLFN12L, SLFN13, SLITRK4, SMAD1, SMARCD3, SMCO4, SMIM10L1, SMIM34, SMTN, SNAPIN, SNX3, SNX32, SNX8, SOCS6, SORT1, SOWAHD, SPAG17, SPAG5, SPATS2, SPATS2L,
SPC24, SPC25, SPHK1, SPR, SPRY2, SPTLC2, SPTSSA, SQLE, SQOR, SRD5A1, SRGAP1, SRGAP2, ST14, ST6GALNAC3, STAB1, STAC3, STARD13, STARD8, STBD1, STEAP3, STIL, STT3A, SULT1A1, SULT1A2, SULT1A3,
SULT1A4, SYK, SYN2, SYNE3, TALDO1, TBC1D2, TBC1D8, TCN2, TDRD9, TEDC2, TEX2, TFEC, TICRR, TIMM8B, TIMP1, TIMP2, TIMP4, TIPE2, TK1, TK2, TLN2, TMCC2, TMEM106A, TMEM121B, TMEM144,
TMEM150B, TMEM205, TMEM255B, TMEM37, TMEM38A, TMEM45A, TMEM51, TMEM70, TMIGD3, TMTC1, TMTC2, TNFRSF17, TNFSF10, TNS3, TOP2A, TOR4A, TPST1, TPX2, TRAPPC5, TRIM7, TRIM71, TRIP13, TRIQK, TRMT6, TRMT9B,
TROAP, TRPM2, TSPO, TTK, TUBG1, TULP2, TXNDC5, TYMP, TYMS, TYRO3, UACA, UAP1L1, UBE2C, UBE2E2, UBTD1, UCHL1, UGGT2, UNC13B, UNC5A, UPP1, UQCR10, VCAN, VDAC1, VIM, VSIG10L,
VSIG4, WASF1, WFDC1, WNT11, WNT5B, XIRP2, XRCC4, XXYLT1, YPEL4, YWHAE, YWHAG, ZBTB32, ZBTB43, ZC3H12C, ZNF213, ZNF366, ZNG1A, ZNG1B, ZNG1C, ZNG1E, ZNG1F, ZWINT

Study: PMC7719282
